Perivascular reticular cell (PRCs), Undefined
Mus musculus, CellMarker 2.0

Cell Ontology: CL:0000432
Papers: Differentiation and activation of fibroblastic reticular cell. Immunological reviews 2021 (PMID 34046914)
Tissue: Undefined
Condition: normal

Marker genes (3):
- Ly6a (lymphocyte antigen 6 family member A): experiment (PMID 34046914)
- Ltga7: experiment (PMID 34046914)
- Cd34 (CD34 antigen): experiment (PMID 34046914)
